Organism: Mus musculus
Source: TFLink, small-scale evidence

Targets (12):
- Rps6kb1 (ribosomal protein S6 kinase B1): inferred by curator [TRRUST]; PMID 29087512, 19433583
- Nfkbia (nuclear factor of kappa light polypeptide gene enhancer in B cells inhibitor, alpha): inferred by curator [TRRUST]; PMID 29087512, 19136667
- Cxcl10 (C-X-C motif chemokine ligand 10): inferred by curator [TRRUST]; PMID 19929594, 29087512
- Nfkb1 (nuclear factor of kappa light polypeptide gene enhancer in B cells 1, p105): inferred by curator [TRRUST]; PMID 15184672, 18701687, 29087512, 20546946
- Ccl19 (C-C motif chemokine ligand 19): inferred by curator [TRRUST]; PMID 14691250, 29087512
- Cxcl11 (chemokine (C-X-C motif) ligand 11): inferred by curator [TRRUST]; PMID 14691250, 29087512
- Cxcr4 (C-X-C motif chemokine receptor 4): inferred by curator [TRRUST]; PMID 14691250, 29087512
- Trp53 (transformation related protein 53): inferred by curator [TRRUST]; PMID 24006445, 29087512
- Cxcl2 (C-X-C motif chemokine ligand 2): inferred by curator [TRRUST]; PMID 14691250, 29087512
- Ptgs2 (prostaglandin-endoperoxide synthase 2): inferred by curator [TRRUST]; PMID 29087512, 15919917
- Tnf (tumor necrosis factor): inferred by curator [TRRUST]; PMID 14691250, 29087512
- Cxcl9 (C-X-C motif chemokine ligand 9): inferred by curator [TRRUST]; PMID 14691250, 29087512

Transcription factor: Ikbkb (inhibitor of kappaB kinase beta)
